# rheumatic disease

Organism: Homo sapiens
Source: Harmonizome dataset DISEASES Text-mining Gene-Disease Association Evidence Scores
Set type: disease
Association: gene-disease associations from automated text-mining of biomedical literature
Measurement: association by text-mining

Genes (499):
CENPB, TOP1, CCN2, TGFB1, COL1A2, CYCS, FBN1, GIT2, FBLL1, EDN1, TRIM21, SNRNP70, CENPC, HSPG2, CRP, ACE, CENPS, CD4, FN1, EDNRA, MMP1, UBTF, TNF, VWF, IRF5,
CCL2, SELE, TNFRSF1B, IL6, IL2RA, TSKU, ICAM1, COL1A1, BANK1, STAT4, ARHGEF1, SMAD3, RO60, CCL18, AIF1, SFTPD, RPP25, IL4, WDR11, MUC1, HLA-C, CD34, CD19, MRAP, TIMP1,
CD79A, SMAD2, FAM167A, VCAM1, HLA-DRB1, IL13, FOSL2, XYLT1, RPP38, BLK, HLA-DQB3, IL1A, PTPN22, IL1B, RPP30, PPBP, IL2, PDZK1IP1, SIK1, MPO, TNFSF13B, HLA-DPB1, ATP12A, ATP4A, THBD,
TNIP1, TGFB2, IFI16, APOH, FOXP3, PRTN3, DCN, HLA-DQB1, COMP, PLD4, CENPF, CXCL10, TMEM11, IL13RA1, XYLT2, CD247, PXK, TGFBR1, COIL, TNC, CD40LG, PF4, CCL13, IL17A, ANXA5,
HACL2, C4A, CAV1, HLA-A, CXCL8, CD226, MMP12, IL23R, TSPAN4, PYHIN1, H2BC14, ALB, HBA2, PSORS1C1, F13A1, TARS2, MMP3, MLN, HARS1, CD163, RNASEH2A, ZNRD2, PSD3, TNFAIP3, COL18A1,
RPL7, CXCR3, ANXA11, HMGB2, HLA-DRB4, HNRNPC, SSRP1, TNFSF4, MMP14, SELL, CTLA4, TGFB3, CD40, COL3A1, SP100, RPP40, PDGFB, IL33, SAMD3, CENPE, CDHR5, PSIP1, CD163L1, HNRNPDL, PLOD2,
INCENP, SOD2, TPPP2, CENPQ, FGF2, SMAD7, CD69, REN, GIT1, OASL, PROM1, JUN, VEGFA, PDE5A, ALPG, ALPP, CXCL12, SARDH, ALPL, HBA1, CD22, CENPT, NOS3, ZBTB2, RHOB,
PTGIR, H2AC20, H2AC18, H2AC19, PLAT, SELP, ELOVL2, H3-5, THBS1, CCL7, MX1, CD276, PTPRC, CDH5, TIMP2, F3, MMP9, CDK5R1, WNT10B, KLHL12, STXBP6, NLRP1, HLA-DQA1, APCS, TGFBR2,
CALU, HMGB1, HAPLN3, IFI44, CCR2, HP, IFNA1, SULT2A1, PTGS2, HPR, SKOR1, KIAA0319L, TLR4, POMC, DOK5, IFNG, VCAN, IARS1, TBX21, PLG, PHB2, SRPRA, CALCA, CALR, MIF,
CD109, NFKB1, ERAS, SAA1, MNDA, TAC1, HDAC7, CCL3, MMP2, TNFRSF13C, IER2, CD68, SRC, CCR6, SELPLG, ESAM, LSS, PCNA, AP2S1, LYZ, GOLGA4, RBM38, PYY, NPS, TLR3,
UTS2, FTL, B4GALT6, CTSG, SPAG7, IL10, CYTH2, IL1RN, B3GAT1, FCGR2A, TARS1, CHRNA9, ERF, HLA-DRB5, IL13RA2, FLG, S100A8, PLAU, SEPHS1, TIAL1, SPP1, MAGI2, HNRNPA2B1, ANGPTL3, SOX5,
SERPINE1, MYBL2, GLB1, DSG3, DSG1, KLHL7, IRAK1, EGR1, ITGAM, MSRB1, CARD8, FLT1, FBF1, RPL10, F2, ADM, PRL, NDEL1, ADAP2, SERPINC1, DDX19B, TFRC, LOX, AKT1, KLK1,
PGF, CD2, ARPC2, ITGAL, DACT2, TSPO, B2M, RHCE, CP, CREG1, IDO1, SSB, FTH1, NT5C, CD1C, GRB10, KLK12, PIP4K2C, SEPTIN2, NOS2, CD70, KLRB1, C3, AARS1, CENPA,
HTR3A, OAS1, SMAD4, H3-7, DECR1, VTCN1, MBTPS1, PISD, RPL14, H3-3A, H3-3B, LBR, PDGFRB, CD58, IL21R, IGFBP5, DACT1, GPR4, MKNK2, MET, TLR7, YBX1, MFAP5, PDGFRA, S100A9,
MT4, IRF7, NCAM1, VCL, SH2D1A, LCP1, HDAC3, SPARC, CAST, KDM3A, ADAMTS13, PPARG, WNT9A, GOLIM4, MIR21, OSM, CD80, SUV39H2, TNPO3, NOTCH1, HRH2, HSPA14, CENPH, CXCL9, MT1H,
PTH, BGLAP, IGFBP3, KNG1, KCNA5, PTBP1, ITGA2, ANKS1A, TNFRSF6B, TNFRSF18, LAIR1, SDC4, AIM2, NDUFS7, TICAM1, TOP3A, ARNT, CCL5, TLR2, RCN1, PARP1, HLA-DQA2, SPAG9, LTF, XRCC4,
CD93, NAMPT, EXOC2, GSTA3, CCL23, GDF15, WNT2, EDN2, F2R, IAPP, SOD1, WNT3A, CTSK, EDN3, IKBKG, LCK, CLIP1, ERV3-1, GPR176, DLAT, IL17C, S100A7, ANGPT2, JAZF1, GSTA2,
HAX1, GSTA4, SLC38A1, HLA-DPA1, CXCL5, IL9, MPIG6B, GSTA1, CXCR2, NANP, JAM3, ATR, TREX1, FKBP9, FKBP7, NPY, NGF, PHRF1, LAG3, MSN, VIP, RUVBL1, F8, RHD, ALAS2,
ARHGEF19, CST1, OAS2, TRAC, FKBP3, FST, ADGRE1, GPR162, NUCB2, SRR, CTSV, SETD1A, TNFRSF21, DNAJB1, IFNGR1, TDO2, CLEC4C, ATF6, MATK, LPP, PHGDH, FBN2, DYNLT1, ATF4, BGN,
MMP13, CCR1, APP, CLEC2A, CABIN1, XBP1, OGDH, ABCC6, ETV3, FLI1, CA9, RAG2, ACP3, GAPDH, CTSL, SP1, HSPA8, PPT1, CFB, IFNAR1, FKBP6, NDN, TGS1, TIE1
